IRF8 22096565 CHIPCHIP GCB MOUSE
Mus musculus (genes given as human orthologs), ChEA3, literature ChIP-seq library

Content: genes bound by the factor in one published ChIP-seq study

Putative targets (532):
RAD51B, IFNLR1, SLC39A9, HUS1, LPXN, WFDC5, RPS20, RABGAP1L, IFI35, TPT1, HINT1, PPM1M, EMP3, DNMT3A, MAD2L2, KATNA1, KCNQ5, PEX13, GBP5, GANC, IRF2, MRPL30, KMO, ISG20, VGLL4,
GABARAP, DUSP2, CD53, P2RY12, SYT1, P2RY10, UBA7, ETS1, TCOF1, UFC1, ASPA, NCSTN, SLCO5A1, CSTF2T, PRRX1, MARCKS, MEX3C, ATP6V0A1, SLC17A5, TLR4, MLLT10, GADD45G, GRIPAP1, EHD1, B3GNT2,
ARMC2, SEC24A, AEBP2, RAB21, SLC25A1, ENTPD5, KDM5A, RO60, YPEL5, UCP2, GNAZ, SRPK2, FGFR1OP2, FBXO36, XRN1, CXCL10, BARD1, ATOX1, H1-1, HSDL2, ACAD8, PAN2, ZSCAN12, NAMPT, IRGM,
ARMC8, KHDRBS1, USF1, MOV10, CASP9, SLC15A3, KCNMB4, ZPBP2, SAR1B, IFIT1, CAP1, SF3A3, IFIH1, JTB, GBP2, CDKN2C, PARP14, ZBTB32, CYTIP, ANKRD24, PLEC, KYNU, EDEM1, NIF3L1, FDFT1,
LAPTM4A, TTK, ATP10D, RNF31, TUBA3C, ERH, M6PR, CD69, CTRL, NFKB1, NAPA, STAT1, MS4A1, LY86, NEDD4, ZNF830, H3C8, LRCH1, BTK, ZWILCH, SNX30, ACTB, ATXN7L1, TSEN54, ATP5MG,
LSP1, EPHA2, H4C1, PREPL, F8, RBBP9, TRIM41, CUTC, COPA, ARNT, IVNS1ABP, BST2, TOP3A, CYSLTR2, PHIP, CXCR5, CELF2, TICAM2, DNAJA2, TFF1, BLNK, TRAF1, SELENOW, FBXO43, STAT2,
RAB2B, APTX, MRPL55, GBP4, ZCCHC7, MRPL32, TLR9, SLC25A19, TMEM67, ARL10, SEM1, TRIM26, ARID1A, SLC30A5, TAGAP, RORB, SLC37A2, YWHAG, SLC9A8, IRF9, CENPA, ACOX3, H4C14, ZKSCAN5, TRIM17,
CABYR, TSSC4, CLEC12A, RAB8B, APCS, IRF7, PHF23, ASS1, ALS2, CBLN3, ZNF385A, PNRC2, PLSCR3, PPFIBP2, CCL5, SMCR8, BCAR3, ELMO1, PDCD11, CASKIN2, ARSK, RNPEPL1, EIF4A2, RNF141, PEX12,
HOXC10, ZC3H10, NBR1, BRCA1, MCRS1, ARMCX6, MRPL3, AMY1A, ARL6IP1, ZC3HAV1, RTP4, AIF1, FARS2, TRIM56, FUNDC2, THYN1, ACAD9, ARID4B, MAT2B, H4C16, PATJ, ESYT1, TRIP12, H3C1, PSMB10,
TMEM116, MADD, GRK5, CREM, PSME2, GTF3C5, SPRED2, MRPL13, RAB3IP, PRDX6, PSMA2, COX15, C2CD2L, PCDHGB4, PSMB9, GRAMD2B, ZFYVE26, UBE2V1, PTPRJ, POU2F1, RNF123, ARMCX3, TOB2, DPAGT1, H3C11,
NVL, GEM, RHOBTB1, DKK3, HK3, CSNK1A1, PYM1, FBXO8, MTRF1, SIRT6, TMT1A, ARHGAP30, UCHL5, B2M, CASP8AP2, TNFRSF13B, H2AJ, PRKRIP1, CCNG2, TCEA1, UBXN11, DTX3L, BID, ELL3, BTC,
DNAJC16, MEF2C, TOMM40L, CLASP1, IL12RB1, DCLRE1C, TLR6, AAAS, CCT6B, USP18, CD40, H2BC26, STOML1, LSG1, SUGCT, IRAG2, TAPBPL, DTWD1, TUT7, GEMIN7, TMEM87A, PTK2, LTBP1, CTSO, PPP1R15B,
IRF4, PDLIM2, TMEM50A, NCF4, TSPAN14, TNFSF10, TAP1, MAN2B2, SYVN1, MAST3, ACSL5, CARF, NAE1, LGALS8, OSBPL3, EBAG9, ITGB1, VPS54, HSP90AB1, SEC23B, WDR12, ZEB2, VARS2, TUT4, THAP12,
CD164, GBP1, SKIL, SECTM1, PTPRC, CASP1, FKTN, ARHGAP25, ELF4, RFX4, TNFSF13B, ARID5A, PPP1R11, GPR18, PPT1, RIGI, FBXO39, ELF1, QTRT2, PSMB8, CLDN10, RPS26, AP1S3, PNPT1, RPS14,
NUDT13, RUFY3, GNB2, DGKA, WDR45, DNAJB6, VPS25, ZSWIM1, GNL3L, DENND4B, GGPS1, UVRAG, H4C8, ERP29, PSAP, CHORDC1, MYO1C, F2RL1, PIKFYVE, ADAMTS6, SIN3A, PCGF5, CLEC1A, USO1, PML,
ATAD1, PPIL3, RABGGTA, PARP8, PCDHGC5, NMI, PCDHGC4, SNX1, TAP2, PIK3R3, VPS26A, ETV1, APOA2, BCL9L, HERC3, PARP9, EEF1B2, HK1, MLKL, BAZ2B, PTCH1, FGD2, S100A10, OSBPL9, ALDH3B1,
HEXIM2, SUV39H2, CCRL2, RAB11B, HLX, SYN3, NOSIP, FYRD1, SLA, NOTCH1, PECAM1, TWF2, PPM1K, NECAP1, CTPS2, PSD4, MX2, CPSF2, XRCC5, RAPGEF6, NUDT9, RFX5, UBE2I, BIRC2, BHLHE40,
PHF11, PGAP6, TMED7, REXO4, IRF5, AMIGO2, MST1, HMGB1, FBXO17, ANKMY1, POLD4, ARMC5, EPSTI1, PTPN18, CD52, ZBP1, MEIG1, BCAP31, MGAT5, CD37, WRAP53, ZFP91, BCOR, AP2B1, CITED2,
NUF2, ZDHHC17, RPL4, TBK1, RAF1, ADAR, MNT, TSPYL4, TRIM25, MTBP, SLC2A6, SOCS1, NCLN, NOD1, DNAJC10, NMNAT1, CD274, PCYT1B, SF1, NAA16, AURKB, GRINA, OXSM, ALG9, TOR1AIP1,
RPL36A, SCD5, S100A13, TNFRSF1B, RNASE4, CFLAR, UBL7, RHEBL1, KDM3A, ASTL, SRP54, RPS3, TMX3, ZFX, SMG7, ERCC6L, DDX21, TRIM34, USP44, MYBL1, CIITA, ZMYND11, TUBB3, SLC39A10, TMBIM4,
KLHL14, NDE1, POLN, MAD1L1, NAP1L3, ITGB3BP, EZR, NADK, RAD9A, PI4KA, PRRG2, ANKFY1, ASXL1, NDUFS7, DYNLL2, KREMEN2, PGGHG, METTL4, CTSS, HES7, YIF1A, DAPP1, CAPN5, AKAP13, TRIM21,
NDUFS1, MOG, EXOC2, ATAD2, CD74, IDE, USP6NL
